nuclear pore outer ring
Danio rerio, Gene Ontology annotations

A subcomplex of the nuclear pore complex (NPC) that forms the outer rings of the core scaffold, a lattice-like structure that gives the NPC its shape and strength. In S. cerevisiae, the two outer rings each contain multiple copies of the following proteins: Nup133p, Nup120p, Nup145Cp, Nup85p, Nup84p, Seh1p, and Sec13p. In vertebrates, the two outer rings each contain multiple copies of the following proteins: Nup133, Nup160, Nup96, Nup75, Nup107, Seh1, Sec13, Nup43, Nup37, and ALADIN. Components are arranged in 8-fold symmetrical 'spokes' around the central transport channel. A single 'spoke', can be isolated and is sometimes referred to as the Nup84 complex (S. cerevisiae) or the Nup107-160 complex (vertebrates).

Identifier: GO:0031080
Synonyms: Nup107-120 complex; Nup107-160 complex; Nup84 complex
Parent terms: is a nuclear protein-containing complex; part of nuclear pore
Aspect: cellular component
Evidence codes: IBA biological aspect of ancestor; ISS sequence or structural similarity

Genes annotated directly (4):
- nup107 (nucleoporin 107): part of, IBA
- nup133 (nucleoporin 133): part of, IBA
- nup85 (nucleoporin 85): part of, ISS; IBA
- seh1l (SEH1-like (S. cerevisiae)): part of, ISS; IBA
